GO term: viral budding via host ESCRT complex
Species: Mus musculus
Database: Gene Ontology annotations
Description: Viral budding which uses a host ESCRT protein complex, or complexes, to mediate the budding process.
Identifier: GO:0039702
Parent terms: is a viral budding
Aspect: biological process
Evidence codes: IEA electronic annotation; ISO sequence orthology

Genes annotated directly (4):
- Pdcd6ip (programmed cell death 6 interacting protein): involved in, ISO
- Chmp3 (charged multivesicular body protein 3): involved in, IEA
- Vps37c (vacuolar protein sorting 37C): involved in, IEA
- Vps37b (vacuolar protein sorting 37B): involved in, IEA

Genes annotated directly: involved in, IEA; ISO (10):
Chmp5, Chmp2a, Chmp1a, Chmp4c, Chmp1b, Chmp7, Chmp2b, Chmp6, Vps4b, Vps4a
